# dTMP catabolic process

Organism: Mus musculus
Source: Gene Ontology annotations
Aspect: biological process
Evidence codes: IDA direct assay; IEA electronic annotation; IMP mutant phenotype; ISO sequence orthology; ISS sequence or structural similarity

The chemical reactions and pathways resulting in the breakdown of dTMP, deoxyribosylthymine monophosphate.

Genes annotated directly (9):
- Nt5c3 (5'-nucleotidase, cytosolic III): involved in, ISO
- Tymp (thymidine phosphorylase): involved in, IMP PMID:12077348
- Nt5m (5',3'-nucleotidase, mitochondrial): involved in, ISS; IEA; ISO
- Dpyd (dihydropyrimidine dehydrogenase): involved in, ISO PMID:8083224
- Dpys (dihydropyrimidinase): involved in, ISO
- Nt5c (5',3'-nucleotidase, cytosolic): involved in, IDA PMID:10681516; IDA PMID:6301357
- Upp1 (uridine phosphorylase 1): involved in, IMP PMID:12077348
- Upb1 (ureidopropionase, beta): involved in, ISO PMID:15385443
- Upp2 (uridine phosphorylase 2): involved in, IEA

Shown not to apply (1):
- Upp1 : involved in, IMP PMID:15772079

Identifier: GO:0046074
Synonyms: dTMP breakdown; dTMP catabolism; dTMP degradation
Parent terms: is a pyrimidine deoxyribonucleoside monophosphate catabolic process; is a pyrimidine deoxyribonucleotide catabolic process; is a dTMP metabolic process
